# RNA polymerase III complex

Organism: Xenopus tropicalis
Source: Gene Ontology annotations
Aspect: cellular component
Evidence codes: IBA biological aspect of ancestor; IEA electronic annotation

RNA polymerase III, one of three nuclear DNA-directed RNA polymerases found in all eukaryotes, is a multisubunit complex; typically it produces 5S rRNA, tRNAs and some of the small nuclear RNAs. Two large subunits comprise the most conserved portion including the catalytic site and share similarity with other eukaryotic and bacterial multisubunit RNA polymerases. The remainder of the complex is composed of smaller subunits (generally ten or more), some of which are also found in RNA polymerase I and others of which are also found in RNA polymerases I and II. Although the core is competent to mediate ribonucleic acid synthesis, it requires additional factors to select the appropriate template.

Genes annotated directly: part of, IEA; IBA (6):
crcp polr3c polr3d polr3f polr3g polr3k

Genes annotated directly: part of, IBA (13):
- polr1c (RNA polymerase I and III subunit C)
- polr3h (polymerase (RNA) III (DNA directed) polypeptide H (22.9kD))
- polr2k (polymerase (RNA) II subunit K)
- polr2l.2 (polymerase (RNA) II (DNA directed) polypeptide L, 7.6kDa, gene 2)
- polr3e (polymerase (RNA) III (DNA directed) polypeptide E (80kD))
- polr3gl (polymerase (RNA) III (DNA directed) polypeptide G (32kD)-like)
- LOC493382
- polr3a (polymerase (RNA) III (DNA directed) polypeptide A, 155kDa)
- polr3e.2 (polymerase (RNA) III (DNA directed) polypeptide E (80kD) gene 2)
- polr2f (polymerase (RNA) II subunit F)
- polr2h (polymerase (RNA) II subunit H)
- polr2e (polymerase (RNA) II (DNA directed) polypeptide E, 25kDa)
- polr3b (polymerase (RNA) III (DNA directed) polypeptide B)

Identifier: GO:0005666
Synonyms: DNA-directed RNA polymerase III complex
Parent terms: is a DNA-directed RNA polymerase complex; is a nuclear protein-containing complex
